Organism: Drosophila melanogaster
Source: FlyBase gene groups

Members (2):
- PolG1
- PolG2

Gene group: Dna polymerase gamma (DNAPOLG)
Identifier: FBgg0001216
Parent terms: subgroup of Dna polymerases (DNAPOL)
